# ASCL5 (achaete-scute family bHLH transcription factor 5)

Organism: Homo sapiens
Source: ChEA3 tissue library, ovary
Content: genes co-expressed with the factor in samples of this tissue

Co-expressed genes (300):
CCDC166, CTD-2319I12.3, RP11-339F13.2, RP11-775L16.1, TRIM40, RP11-641A6.5, RP11-779O18.2, CTD-2319I12.9, MAGEB3, METTL15P3, KRT71, AC064853.3, MTCO2P20, KRT89P, KRT82, AC004231.7, TBC1D3P6, AC016831.6, CCNB1IP1P1, SPINK6, RP11-758I14.2, IL17B, KRT90P, PDLIM1P2, XRCC6P1,
RP11-559N14.6, CTNNA1P1, IFNA11P, TMEM247, TMEM235, AC073621.2, OR10N1P, MTCO3P20, RP11-1K3.1, RP11-342M1.6, SNRPCP1, OR1E3, KRT85, MTCO1P20, SEPHS2P1, SLC6A19, IL20, KRT73, KRT128P, KRT34, RP11-451H23.2, KRT86, GTF2F2P2, CTC-295J13.3, IFNA22P,
BTF3P7, ZNF861P, IFNA2, EPHA2, IFIT1B, IFNWP2, AK3P4, RP4-680D5.4, RP11-94D20.1, FRG2FP, KRT43P, RP11-456N14.6, CT62, IFNA12P, CT83, GPR62, IGLL4P, OR10AH1P, RP11-3K24.3, MC5R, IL6, OTUD1, RP11-641A6.8, XXBAC-BPG111L9.11, CLEC20A,
CHAT, AP006288.1, AC114814.2, CGA, LACTBL1, IMMP1LP2, RP11-564A8.8, TRIM10, SUV39H1, RP11-178C3.1, GSC2, YBX1P5, RP11-706C16.13, TSEN15P1, RP1-172B20.6, DUSP29, RP11-208G20.3, OR10S1, OSBPL5, NPAS4, SEPTIN7P1, RHBDF1P1, RP11-332P22.2, PCSK9, SNX33P1,
SNAPC5P1, AC016831.5, SH2D2A, BOLA2P3, KHSRPP1, GLP2R, RP11-248E9.7, RP11-20B24.3, RP11-153F5.2, RP11-226F19.1, KRT17, AC140725.8, DNAJB3P, PPP1R10P1, OR5S1P, RP1-144F13.4, RP11-697E2.7, AC026954.6, CHRNA10, KB-1042C11.1, TFAMP1, FNDC3CP, OR8D4, RP1-102E24.9, FGFR3P1,
LDHAL6B, AC008746.10, GAPDHP48, TBC1D3P5, DCAF13P2, KRT125P, CTC-479C5.6, HAUS6P2, ADGRG6, GALNT2, EREG, RP11-431K24.2, RPL7AP3, COX4I1P1, KRT127P, SLC25A20P1, COX6CP18, KRT18P17, PAGE1, RP11-849F2.7, KRT75, CBLL2, RP11-697E2.6, TULP2, KLF1,
FIBCD1, POM121L9P, CD274, PSCA, GH2, RP11-462B18.3, ALPK2, SRP9P1, AC016831.3, IMPDH1P10, DNAI2, MAGEB2, UBQLN1P1, GSG1L2, CEACAMP3, DDX18P6, ABCA3, OR10B1P, RP11-203F10.1, EPAS1, TMEM95, PAQR5, RNASE13, TMPOP1, DUSP4,
OR5M14P, CIR1P3, CTC-311G1.1, KRT31, RPL21P13, TUBB1P2, BEST2, SUPT20HL1, RP11-793H13.12, SLC25A1P1, PUDPP2, SSTR1, SALL4P1, AC090505.5, ADAM5, RPS7P2, MAGEA3, OR11M1P, CSHL1, SPDYE19P, DBIL5P, RP4-663N10.2, PRSS56, RP11-1259L22.2, RP11-278L15.3,
IFNA5, MAGEA6, CTAG2, IRAK2, BCL2L2-PABPN1, CYP26C1, DUSP1, DNASE1L1, RP11-1072C15.1, NPPC, PGK1, RFPL4B, SYF2P1, FAAHP1, TMT1AP1, RP11-959F10.5, LL22NC03-80A10.11, NLRP6, UQCRBP3, C20orf141, NIP7P1, SHB, ZSCAN10, GPRC5D, RPL7AP71,
TNFAIP3, L1CAM, RP11-227H4.1, NPNT, PCDHGB9P, CTD-2516K3.3, MT4, KCND1, FIGNL2, IL20RB, RPL7L1P5, RGS2, IER3, SSU72P6, RP11-113D6.3, AKR1B1, RP11-977G19.10, ADM, MYO1E, MAGEA1, CD55, ENPP7P14, IFNA13, RBKS, MFSD12,
MRGPRX3, AGRP, BTBD17, HIPK4, OPN3, HMGN1P3, RP11-89B16.2, BARX1, PPP1R26P1, CDH15, NDUFA5P8, OR6M3P, AOC2, PPP1R12BP2, DUTP5, SPNS2, EPGN, RNF225, SLC39A10, RP4-743O11.1, KRT78, RPS20P23, AL591704.9, RP11-326C3.4, KRTAP12-1,
PHLDB2, VKORC1, IER5, RP1-261G23.4, PFKP, ERGIC1, ADAM21, PDXP, HPCAL1, SYCN, OR10H1, ALDOC, MMD2, SP9, ZNF90P2, POU3F3, GADD45B, RP11-298A10.2, TMEM88, OSBP2, PITPNM1, DNASE1L2, CLDN9, B3GNT4, CTB-52I2.3
